GO term: alpha-amylase activity
Species: Bos taurus
Database: Gene Ontology annotations
Description: Catalysis of the endohydrolysis of (1->4)-alpha-D-glucosidic linkages in polysaccharides containing three or more alpha-(1->4)-linked D-glucose units.
Identifier: GO:0004556
Parent terms: is a amylase activity
Aspect: molecular function
Evidence codes: IBA biological aspect of ancestor; IEA electronic annotation

Genes annotated directly (2):
- LOC539383 (alpha-amylase 2B): enables, IEA; IBA
- AMY2B (amylase, alpha 2B (pancreatic)): enables, IEA; IBA
